Organism: Homo sapiens
Source: Enrichr library lncHUB lncRNA Co-Expression
Set type: genes whose expression correlates most with the named gene across public RNA-seq samples
Resource: https://amp.pharm.mssm.edu/lnchub/

Genes (100):
ADAM19 ADGRF4 ADGRG6 ADORA2B AHI1 AHNAK2 ANKLE2 ANLN ANXA2 ANXA8 ANXA8L1 ARL14EPL BCL10 BMAL2 C10orf55 C11orf91 CAPRIN2 CD109 CD200R1L CD58 CDA CDCP1 CEP55 CLTB COL7A1
CXCL5 CXCL8 CYP27C1 DCBLD1 DGKH DPP9 E2F7 ERO1A FERMT1 FOSL1 FOXL1 FSCN1 FSIP2 GJB3 GJB4 GJB5 GLRX3 HBS1L HERC4 HMGA1 IFNA1 IL15RA IL1B INHBA INTS6
ITGA2 ITGB1 ITGB4 LAD1 LAMA3 LAMB3 LAMC2 MEAK7 MSANTD3 MST1R MYEOV NT5E PEDS1 PHLDA2 PKP3 PLAU PLAUR PLEC PLEK2 PLIN3 PLP2 PPP1R13L PTBP3 PXN RHOD
RIN1 RNF149 RPS6KA4 S100A10 S100A11 S100A16 S100A2 SERPINB5 SH2D3A SH3BGRL3 SLC2A12 SLC38A2 SLC9C1 SLK SMCO2 SPHK1 SUGT1 TAF1D TAS2R50 TBPL1 TMC7 TNS4 UBA6 VMP1 ZNF267

Set: LINC00705
